GO term: glutamate:sodium symporter activity
Species: Mus musculus
Database: Gene Ontology annotations
Description: Enables the transfer of a solute or solutes from one side of a membrane to the other according to the reaction: glutamate(out) + Na+(out) = glutamate(in) + Na+(in).
Identifier: GO:0015501
Synonyms: sodium/excitatory glutamate symporter activity
Parent terms: is a amino acid:sodium symporter activity; is a sodium:dicarboxylate symporter activity
Child terms with annotated genes: high-affinity L-glutamate transmembrane transporter activity (4)
Aspect: molecular function
Evidence codes: IBA biological aspect of ancestor; IDA direct assay; IEA electronic annotation; ISO sequence orthology; ISS sequence or structural similarity

Genes annotated directly (5):
- Slc1a1 (solute carrier family 1 (neuronal/epithelial high affinity glutamate transporter, system Xag), member 1): enables, IDA PMID:12119102; IBA; ISO; IEA
- Slc1a2 (solute carrier family 1 (glial high affinity glutamate transporter), member 2): enables, IDA PMID:7698742; IBA; ISO; IEA
- Slc1a3 (solute carrier family 1 (glial high affinity glutamate transporter), member 3): enables, ISS; IBA; ISO; IEA
- Slc1a6 (solute carrier family 1 (high affinity aspartate/glutamate transporter), member 6): enables, ISS; IBA; IEA; ISO
- Slc1a7 (solute carrier family 1 (glutamate transporter), member 7): enables, IDA PMID:16973698; IDA PMID:32233906; IBA; ISO
